Compounds and their targets, Probes & Drugs
Organism: Homo sapiens

PD190710: SCN9A (biochemical pActivity 4.75)
PD190605: SCN9A (biochemical pActivity 4.76)
PD191458: SCN9A (biochemical pActivity 4.78)
PD191351: SCN9A (biochemical pActivity 4.79)
PD189095: SCN9A (biochemical pActivity 4.7; cellular pActivity 4.7)
PD192321: SCN9A (biochemical pActivity 4.7; cellular pActivity 4.7)
PD191457: SCN9A (biochemical pActivity 4.8)
PD190709: SCN9A (biochemical pActivity 4.81)
PD191115: SCN9A (biochemical pActivity 4.81)
PD190987: SCN9A (biochemical pActivity 4.82)
PD191114: SCN9A (biochemical pActivity 4.82)
PD191248: SCN9A (biochemical pActivity 4.82)
PD191453: SCN9A (biochemical pActivity 4.82)
PD191837: SCN9A (biochemical pActivity 4.82; cellular pActivity 4.82); SCN5A (biochemical pActivity 4.52; cellular pActivity 4.52)
PD190346: SCN9A (biochemical pActivity 4.85)
PD190604: SCN9A (biochemical pActivity 4.85)
PD191113: SCN9A (biochemical pActivity 4.85)
PD190693: SCN9A (biochemical pActivity 4.86)
PD190278: SCN9A (biochemical pActivity 4.87; cellular pActivity 4.87)
PD191002: SCN9A (biochemical pActivity 4.89)
PD190053: SCN9A (biochemical pActivity 4.89; cellular pActivity 4.89)
PD192251: SCN9A (biochemical pActivity 4.8; cellular pActivity 4.8)
PD190205: SCN9A (biochemical pActivity 4.9)
PD190843: SCN9A (biochemical pActivity 4.9)
PD191001: SCN9A (biochemical pActivity 4.9)
PD191125: SCN9A (biochemical pActivity 4.9)
PD190607: SCN9A (biochemical pActivity 4.91)
PD191464: SCN9A (biochemical pActivity 4.91)
PD191117: SCN9A (biochemical pActivity 4.92)
PD191357: SCN9A (biochemical pActivity 4.92)
PD191358: SCN9A (biochemical pActivity 4.92)
PD191359: SCN9A (biochemical pActivity 4.92)
PD190714: SCN9A (biochemical pActivity 4.94)
PD191356: SCN9A (biochemical pActivity 4.94)
PD190335: SCN9A (biochemical pActivity 4.95; cellular pActivity 4.95)
PD190297: SCN9A (biochemical pActivity 4.95; cellular pActivity 4.96)
PD190609: SCN9A (biochemical pActivity 4.96)
PD190713: SCN9A (biochemical pActivity 4.96)
PD191118: SCN9A (biochemical pActivity 4.96)
PD191119: SCN9A (biochemical pActivity 4.96)
